GO term: DNA topoisomerase type II (double strand cut, ATP-hydrolyzing) complex
Species: Homo sapiens
Database: Gene Ontology annotations
Description: Complex that possesses DNA topoisomerase II (double strand cut, ATP-hydrolyzing) activity.
Identifier: GO:0009330
Parent terms: is a catalytic complex
Aspect: cellular component
Evidence codes: IDA direct assay; IEA electronic annotation

Genes annotated directly (2):
- TOP2A (DNA topoisomerase II alpha): part of, IDA PMID:10473615
- TOP6BL (TOP6B like initiator of meiotic double strand breaks): part of, IEA
